GO0043536 positive regulation of blood vessel endothelial cell migration
Mus musculus, miEAA, miRWalk GO mature

microRNAs (19):
- mmu-miR-362-5p
- mmu-let-7b-5p
- mmu-miR-340-5p
- mmu-miR-541-5p
- mmu-miR-16-5p
- mmu-miR-34b-5p
- mmu-miR-20b-5p
- mmu-miR-31-5p
- mmu-miR-709
- mmu-miR-150-5p
- mmu-miR-149-5p
- mmu-miR-124-3p
- mmu-miR-26a-5p
- mmu-miR-223-3p
- mmu-miR-15a-5p
- mmu-miR-93-5p
- mmu-miR-17-5p
- mmu-miR-101a-3p
- mmu-miR-181a-5p
